# MEIS1 (Meis homeobox 1)

Organism: Homo sapiens
Source: ChEA3 tissue library, lymphatic
Content: genes co-expressed with the factor in samples of this tissue

Co-expressed genes (300):
KCTD1, LAPTM4B, WT1, SPON1, FIGN, PAX8, TLX1, ZBTB7C, KAZN, NYNRIN, TCF7L2, CRHBP, KLK6, LEMD1, DENND2B, BACE1, CLIC5, SCGB2A1, PCDHB17P, KLK8, RNF175, SLC34A2, ARHGEF5, CLDN3, PBX1,
EPHX3, ENTPD3, DAPL1, SIGLEC16, SLC16A9, LRP4, KCNK15, KLK7, ADAMTS5, RP13-644M16.5, PTPRG, TNNI3, PRKCI, SLCO3A1, IL17RD, CXCL6, TRIM2, ARHGAP28, KLK10, RP11-112L18.1, M1AP, KCNE3, CDC42EP4, IGKV1-12, VASH1,
CTTNBP2NL, FAM153B, RNF150, RP11-64D22.5, MAGI2, ENPP7P5, SAMD12, TMEM26, FAM110B, LPCAT2, PTEN, DAAM2, LRRTM1, FAM153A, NRP1, LGR4, DSP, ABO, ADRA1A, SIGLEC11, ITPRIPL2, CH17-60O17.7, DPEP3, PRIMA1, LILRB2,
NKX2-5, DEPTOR, LILRA6, LILRA1, MECOM, OR7E28P, SLIT2, ADAP2, MTND5P27, CFTR, OR5AK3P, PCSK6, KLK13, BEND7, PAPLN, PCDHA6, ROS1, HOXD3, CALHM6, SPIC, EDN3, OR2A7, RP13-644M16.1, NOS3, SIRPB2,
SLC9C2, P2RY13, CTD-3088G3.8, DLG5, FXYD6, MEST, CYP4A26P, RASL11B, SST, RP11-313C15.2, AGAP1, MTND5P30, AC108938.5, ACKR5, RP11-844P9.2, TLR2, NFE2, RP11-481L19.3, FAM157A, RMDN2, LMAN1L, PRICKLE1, FCGR1BP, GJA5, AC005041.11,
OR5AK2, ESRP1, RBM47, P3H2, COL6A6, H1-1, CCM2L, ITGA11, DNM1P51, EPHA8, MTND5P35, ANGEL1, GUCY1A2, CR1, CROCC2, RP4-809F18.1, OR2A9P, EMP2, SLC5A1, CHEK2P3, RNASE2, RP11-507K12.1, BMS1P17, CD177, FRZB,
BRINP2, C1QL4, SNX18P3, SERPINA5, KRT90P, LILRB5, MYL6P4, CRABP2, SMPDL3B, CPNE4, CTCFL, TCF21, MTCO1P55, SLC8A1, CTTNBP2, AC144568.4, NUDT3, RP11-17M15.4, DLG3, PCDHA11, MAL2, PDGFRA, ATP6V1B1, RHPN2, CFAP91,
ASRGL1, PADI2, BGN, ANTXR1, LMCD1, ERMAP, OR2W1, SBF2, HCAR2, VTCN1, SUCNR1, RP1, RTL1, DRC11, HCAR3, FCGR3B, KCNJ10, LILRA5, EPHB3, ITGA9, MPEG1, DYNAP, FOLR1, CLEC5A, FGFR2,
ADORA1, MUC1, FCGR1A, PPP1R14C, RP11-755J8.1, MTCO1P12, UGT2B7, OR7E89P, OR9G3P, IGHV3-6, RP11-848G14.2, PCDHA12, PTGS1, BAALC, TP53TG3D, KLK11, RP11-14I2.2, PEAK1, GXYLT1P4, FTCDNL1, RP11-166N6.3, GALNT3, OLFML2A, TMEM139, PGA5,
C3orf80, RP11-182J1.14, DMXL2, UBE2L2, ANKRD20A17P, RP11-266K4.1, SCN9A, IRAK3, FADS2B, SMIM10L2A, MLEC, KCND3, HOXB3, TAS2R40, TANC2, AC006427.2, CACNA2D3, MTRF1L, KRT23, FLVCR2, MSLN, RP11-61D1.2, MGAM2, SLC22A4, OR5BB1P,
NBEAP3, MYO5BP3, FRAS1, WDFY3, RHEX, NDRG2, CLEC12B, OR51A10P, CTB-95B16.1, SLC24A3, ANO5, IGKJ2, ALDH3B1, FAM153CP, SRGAP2B, LGALS9, ADAD2, OAZ2, SELENON, VNN2, OR2AJ1, PKP4, TAOK1, TRIOBP, FAM91A1,
PRSS37, NRG1, PTPRB, BP-2189O9.2, ACSM4, MXRA5, ZFP92, KLHL42, ZNF442, ZNF503, KIF13B, RP11-568K15.1, NHS, RP13-228J13.10, PDGFRB, RP11-788A1.1, OR5G3, PGA4, MTCO2P12, AC130360.7, POU2F3, APLNR, OOSP1, CCL11, LYPD6B
